Relations of Homo sapiens KATNAL1 in MSigDB transcription factor motif sets, through Pathway Commons

KATNAL1 has its expression controlled by HNF1A; LEF1; RFX1.